Organism: Homo sapiens
Source: Enrichr library Rummagene kinases
Set type: gene sets mined from supplementary tables of open-access papers
Resource: https://rummagene.com/

Genes (98):
- ADAM23 (ADAM metallopeptidase domain 23)
- ADGRB3 (adhesion G protein-coupled receptor B3)
- APLNR (apelin receptor)
- ARHGEF17 (Rho guanine nucleotide exchange factor 17)
- BAALC (BAALC binder of MAP3K1 and KLF4)
- C2CD4B (C2 calcium dependent domain containing 4B)
- CCL2 (C-C motif chemokine ligand 2)
- CCL8 (C-C motif chemokine ligand 8)
- CD200 (CD200 molecule)
- CDH13 (cadherin 13)
- COL15A1 (collagen type XV alpha 1 chain)
- COL1A1 (collagen type I alpha 1 chain)
- COL6A1 (collagen type VI alpha 1 chain)
- COL6A3 (collagen type VI alpha 3 chain)
- CPED1 (cadherin like and PC-esterase domain containing 1)
- CPNE4 (copine 4)
- CPXM2 (carboxypeptidase X, M14 family member 2)
- CXCL10 (C-X-C motif chemokine ligand 10)
- DACH1 (dachshund family transcription factor 1)
- DPF3 (double PHD fingers 3)
- DTNB (dystrobrevin beta)
- DYNLT5 (dynein light chain Tctex-type family member 5)
- DYSF (dysferlin)
- EFR3B (EFR3 homolog B)
- EMCN (endomucin)
- ENAH (ENAH actin regulator)
- ETV1 (ETS variant transcription factor 1)
- FAM167B (family with sequence similarity 167 member B)
- FAP (fibroblast activation protein alpha)
- FLRT2 (fibronectin leucine rich transmembrane protein 2)
- FMNL1 (formin like 1)
- GASK1B (golgi associated kinase 1B)
- GDPD5 (glycerophosphodiester phosphodiesterase domain containing 5)
- GNG7 (G protein subunit gamma 7)
- GPC5 (glypican 5)
- GRXCR2 (glutaredoxin and cysteine rich domain containing 2)
- HMCN1 (hemicentin 1)
- HRH1 (histamine receptor H1)
- IFIT2 (interferon induced protein with tetratricopeptide repeats 2)
- IGFBP7 (insulin like growth factor binding protein 7)
- IL33 (interleukin 33)
- INHBA (inhibin subunit beta A)
- IRAG2 (inositol 1,4,5-triphosphate receptor associated 2)
- IRAK2 (interleukin 1 receptor associated kinase 2)
- KITLG (KIT ligand)
- LPCAT4 (lysophosphatidylcholine acyltransferase 4)
- LRP1 (LDL receptor related protein 1)
- LY96 (lymphocyte antigen 96)
- MAGI1 (membrane associated guanylate kinase, WW and PDZ domain containing 1)
- MAML2 (mastermind like transcriptional coactivator 2)
- MBP (myelin basic protein)
- MEOX1 (mesenchyme homeobox 1)
- MILR1 (mast cell immunoglobulin like receptor 1)
- MPPED2 (metallophosphoesterase domain containing 2)
- MRPS6 (mitochondrial ribosomal protein S6)
- MYL7 (myosin light chain 7)
- NAGLU (N-acetyl-alpha-glucosaminidase)
- NLGN4X (neuroligin 4 X-linked)
- NLGN4Y (neuroligin 4 Y-linked)
- OAF (out at first homolog)
- OPN5 (opsin 5)
- PDGFB (platelet derived growth factor subunit B)
- PIGX (phosphatidylinositol glycan anchor biosynthesis class X)
- PKNOX2 (PBX/knotted 1 homeobox 2)
- PKP4 (plakophilin 4)
- PLA2G2A (phospholipase A2 group IIA)
- PLAU (plasminogen activator, urokinase)
- PROM1 (prominin 1)
- PTP4A3 (protein tyrosine phosphatase 4A3)
- RAB30 (RAB30, member RAS oncogene family)
- RASGRP3 (RAS guanyl releasing protein 3)
- RCN1 (reticulocalbin 1)
- RELB (RELB proto-oncogene, NF-kB subunit)
- RGS16 (regulator of G protein signaling 16)
- SELE (selectin E)
- SEMA3A (semaphorin 3A)
- SEMA6D (semaphorin 6D)
- SERPINH1 (serpin family H member 1)
- SESN3 (sestrin 3)
- SLC25A21 (solute carrier family 25 member 21)
- SLC9C1 (solute carrier family 9 member C1)
- SLFN12 (schlafen family member 12)
- SLFN12L (schlafen family member 12 like)
- ST8SIA4 (ST8 alpha-N-acetyl-neuraminide alpha-2,8-sialyltransferase 4)
- STEAP1 (STEAP family member 1)
- STEAP1B (STEAP family member 1B)
- STXBP6 (syntaxin binding protein 6)
- TEX264 (testis expressed 264, ER-phagy receptor)
- THSD7A (thrombospondin type 1 domain containing 7A)
- TLL1 (tolloid like 1)
- TM4SF1 (transmembrane 4 L six family member 1)
- TNC (tenascin C)
- TNFSF10 (TNF superfamily member 10)
- TNS3 (tensin 3)
- UGCG (UDP-glucose ceramide glucosyltransferase)
- VCAN (versican)
- ZNF436 (zinc finger protein 436)
- ZNF608 (zinc finger protein 608)

Set: PMC9528698-NIHMS1835045-supplement-Supp Table 35 2.Xlsx-Control TTN-Gene TTN
Study: PMC9528698
